Organism: Homo sapiens
Source: Harmonizome dataset TargetScan Predicted Conserved microRNA Targets
Set type: microRNA
Association: target gene-microRNA associations predicted using conserved miRNA seed sequences
Measurement: association by computational motif search

Genes (876):
BMPR2, TTC33, BFSP1, INSL5, LRPPRC, SS18L2, PAPOLG, OTOR, KCTD18, QNG1, NUP58, TXNDC17, IRX2, RAVER2, ZNF367, CLDN8, GPRASP3, ASPRV1, IKZF2, ZNF423, SEPTIN12, CMPK1, SPRYD7, SEPTIN10, RELL1,
MGAM, PRTG, C3orf62, RSPO2, COL19A1, ARHGAP20, PHF20, MAT2A, PALM2AKAP2, PSD3, PRDM8, RNF180, TBL1XR1, SRSF3, PRKAB2, SRPK2, SEMA4D, INSIG2, TSHZ3, RAI2, COL6A3, CCN2, CDK1, ID2, NDC1,
F12, TMEM203, NEK7, SORL1, C1QBP, GRIN2B, CTNNB1, CEP170, RAP2B, ARMCX6, FBXW4, DRP2, SUMF1, TMEM245, SERTAD2, GNA13, STXBP5L, RUVBL1, TUBD1, SNAP23, SPTSSB, ARL3, METAP2, MACROD2, RPA4,
SOSTDC1, RBL1, MARK1, FBXL17, YTHDC1, XRCC5, LSM5, STAU1, DLX6, SCG3, ERGIC2, BTRC, RBBP5, SLC4A10, RELT, LNX2, CLSPN, FGFR1, NLGN4Y, XK, RALA, FNBP4, RNF126, TERF2IP, OCIAD1,
BICRAL, GLYR1, ADK, DTL, PELO, MED17, PRRC2B, GAPVD1, NF2, RUFY2, PRDM16, C1orf122, C1orf52, FAM185A, DLX1, CCL20, PCDHA4, PCDHA7, PCDHA6, RFWD3, PCDHA13, PCDHA1, PCDHA12, PCDHA3, PCDHA2,
PCDHA11, PCDHA5, PCDHA8, PCDHA9, APPL1, ITM2C, TAC3, ERBB4, JPH1, ELK4, PDE5A, EPOP, CCDC112, PCDHA10, ACSL6, PCDHAC1, TRAPPC8, PCDHAC2, GDAP2, HIPK1, NKRF, LDLRAD4, PAPOLA, SREK1IP1, PTPRM,
LTN1, MYPN, MCAT, CCND3, GRAMD4, JMY, NKAIN1, DTWD1, FCHSD2, NRIP1, SHC4, APCDD1, MECOM, MAP2K5, PPP1R1B, KDSR, ANKRD40, FRK, ESR1, MAN1A2, DENND5B, SUB1, COL6A5, TRIM41, ASB7,
S100B, RIMOC1, CDV3, FRMPD2, SMARCA1, EPS8, SAMTOR, PAPOLB, MYRF, IP6K1, KLHL32, PURA, FAM107B, TCERG1, NDNF, DPYSL3, MLEC, LMOD3, CLDN18, SMAD7, AZIN1, SOD2, GRIA3, TMEM33, FAM53A,
ELAVL2, KANK2, REN, ARMC1, GJC1, REEP1, HOXC8, TAP2, HELZ, ABHD17B, AFF4, CSNK1A1, ADGRL2, ST13, UQCC3, TFAP2B, CCNYL1, NRG3, TRIP12, EDEM1, LRRC15, MTDH, RFLNB, PDE7B, CSNK1G3,
WDFY3, PTK2B, CNBP, FYTTD1, DIP2B, MOCS3, MAML1, PPM1H, YPEL2, LENEP, DOCK8, KIF16B, PGAM5, RBX1, SIK3, RASL11B, N4BP2, BCO1, FUBP1, FAM177A1, VPS54, GRID1, ARHGEF10, B3GALNT2, CERT1,
SAXO2, HK2, RHOB, ACBD5, ADCY9, FPGT, PPM1B, MZT1, APOLD1, PLCL2, NAA30, GPHN, SFMBT1, GALNT7, EFR3A, UTP15, BCL2L15, GTPBP4, ZBTB44, TRIM44, NCKIPSD, SORBS3, EGR4, AGO1, TIMP2,
FBXW11, TEAD1, ZDHHC20, CFAP77, SOS2, PRTFDC1, HNRNPU, CDC37, SIN3A, TPCN1, GNL1, TMEM167B, MOB3C, IER5L, RBM12, HIVEP2, IGBP1, TSFM, RAP1A, MOSPD2, PAFAH1B2, MEF2A, PRRX1, LHX6, FNTB,
CXADR, TNKS2, RUNX1, ADAMTS5, ZNHIT6, BFSP2, MIGA1, CHURC1-FNTB, ATP2B1, NPTX2, ARPC1B, RAB2B, SLC17A6, LAMC2, SYT5, TMEM196, SLC25A24, DPY19L2, PGRMC1, SLC12A2, BCLAF1, LRP8, RASSF8, ANKRD50, NFATC3,
CDH6, TNKS, BFAR, NECAP2, BMI1, CDC73, APBB2, ATP8A2, CBFA2T2, SRGAP2, COMMD3-BMI1, MAPRE2, SULF2, AARD, SALL4, SMC6, RCAN1, RIC8B, MN1, ZMPSTE24, PCDH11Y, LIN54, GCN1, IL17RD, YLPM1,
PAIP2, EFEMP1, SALL1, TMEM108, ERI1, TTC9, PTK2, CLDN1, SNRPD3, USP37, DICER1, ADD3, DIRAS2, SRSF1, IQSEC1, CYTH3, NKAPD1, RAB11FIP5, DENND10, MMP2, TFEB, JPH3, STIM2, RBMS1, LAPTM5,
TMEM64, DIO2, MAPK10, FOXJ2, HNRNPR, EIF4E, MYO1C, PTP4A1, STXBP3, GDF6, IL13RA1, AKAIN1, SP4, SOX6, AGFG2, SH3BGRL2, PPARGC1B, USP2, CD24, C5orf15, MICU3, SMG7, CBX5, PCMT1, DHX40,
CREBBP, SLC7A14, CRISPLD1, ING4, XPO4, AMOT, RAP2A, GADD45G, ARK2C, TRA2B, EPB41L3, CHP1, SLITRK2, CRISPLD2, GPM6A, RLF, CTIF, ATP11A, FOXO1, GPA33, MTMR9, PCGF3, DPYSL2, MAT2B, CA2,
PCDH9, ETNK1, ZNF25, WDFY2, GRB10, CNGA1, FZD3, TENT5C, SDR16C5, BTG1, S100PBP, PLS3, DCAF7, PLA2G12A, ABHD2, AMPH, PDAP1, AGTR2, TGM2, CYRIA, KCNIP2, AIPL1, VKORC1, TBL1X, PTPN11,
TRIB2, NAPB, HDAC5, NSG1, ZNRF3, PITHD1, TVP23C, SFRP1, E2F1, ANTXR2, PPP1R9A, DCUN1D5, EREG, RAP2C, SNX10, DTX4, ABHD18, TDRKH, INTS6L, CKS1B, CDC34, TRIM3, GTF2H5, CELF4, CA12,
CD47, GAB3, RCOR3, PLEKHG7, PLEKHH2, GLIS3, CALM1, MCMBP, KAT2B, SOX21, APPL2, ARMCX5-GPRASP2, ROCK1, SNX6, GPRASP2, BTBD9, SET, GABRA1, GAB1, MYOD1, ZMAT3, GJA3, NOS1AP, USP15, SYNPO2L,
ELMO1, KIAA1671, ALAS2, TRAPPC11, GPR88, EEIG2, CALML4, TTPAL, YWHAH, HTR7, CHAD, DCUN1D4, TCEANC2, ARHGEF38, RUNX3, ZNF536, PRUNE2, SPATA4, USP31, ZBTB18, L1CAM, VEGFD, KLHL6, PARP11, VGLL4,
SESTD1, LYN, EFNB3, ARID5B, COL8A2, EFNA3, CDC42, FRAS1, ADCYAP1R1, MAP3K20, ITPK1, MAP2K1, OSTC, ELAVL1, ABHD4, ARRDC3, AGGF1, SHOX2, LRP6, FNDC3A, VCF1, RRAGA, KCNA6, PABIR2, HOOK3,
SBNO1, ABCA1, UBE2J1, SIPA1L2, AP2M1, PDE1B, SLC25A12, LSM14B, ASPHD2, SERBP1, DCP1A, SNX8, CHST3, CLCN5, UBE2K, NCEH1, SPATA2, KANSL1, ZNF292, ATG9A, SLC1A4, MATCAP2, ZNF236, CDS2, USP47,
ZBTB14, U2SURP, FST, RAB12, PLXNA2, EIF5B, ZMYND11, NFATC2IP, VAPB, AGAP2, PCYT1B, NXPE3, KIAA1549, PIK3R1, TPM4, SLC4A3, LARP4, UQCRB, RAB6A, CUX1, OPALIN, ALDH1L2, RANBP3, USP13, FAM78A,
CPSF7, RNF111, FOXO3, SYT7, TMEM106A, ARHGEF5, RRM2B, PTPN20, MAPRE3, SEC62, PTGFRN, TMOD2, PDCD4, CAPRIN1, KHNYN, CADM3, RAPGEF6, SMAD9, RAPGEF5, MED14, MAPK1IP1L, DCTN2, MXD1, CDIP1, SCN4A,
NRP2, PUM2, PDE3B, RIMKLA, ZFHX3, RXRA, DHRS4L1, POU2F2, TMEM26, GRM5, TGFBR3, ZDHHC21, CBX6, FAM117B, FKBP4, HAUS3, SEPTIN11, DENND6A, PADI3, PIM3, ILDR2, IKZF3, MOSMO, ZFY, ARHGEF6,
CCDC71L, MTCH1, UBR2, VTI1A, ENAH, EFNA5, PTGFR, YOD1, SEMA3A, MBNL1, CNTLN, NSD2, DKK3, HOXA3, DPYSL5, HTR1D, RAD9A, ZHX3, DYRK1A, NTRK3, HNRNPC, COL4A3, GPC1, TNFAIP3, NKTR,
ZCCHC24, LY6E, ARHGEF9, TBCEL, DLST, LOXL4, NUCKS1, SELE, ZNF148, NFYA, MYT1L, SH2D4B, NFE2L1, LCOR, NUDT4, JCAD, NEURL1B, BACH1, TOM1, MEF2C, PLXNA3, NAALADL2, TENM3, PPP3CA, MYH10,
FOXP2, PHOX2B, ZNF654, SLC24A2, ZNF629, SPRED1, PLEKHB2, HIPK2, GFPT1, PHC2, GARRE1, APC, ST6GALNAC3, PPP1R14C, CARNS1, RAB8B, UBL3, WNK1, TPM3, TMEM248, PICALM, GPR173, CREBL2, DNAL1, ZNF275,
MCTS1, ZC3H12B, ANKRD13B, TRPS1, ZFHX4, PHACTR2, ANO6, GPCPD1, PLAG1, UBE2G1, PRR3, TRAK2, MAPK1, BCL11B, LUZP1, RC3H1, CREB1, METTL16, ABCA2, TMT1A, CELF3, SPRY3, SORT1, SRGAP1, ACVR1C,
PDP2, PARVA, BPNT2, IGF1R, QKI, LGI2, SELENOI, METTL8, NFIA, TMEM65, FNDC10, BBX, SFMBT2, XIAP, TGFB2, PHC3, ADRA2B, MTMR3, BSN, VAPA, MAF, ZBTB10, HCFC2, FZD5, RAB3GAP2,
EIF4EBP2, NCS1, SNX1, HSDL1, MARCKS, TMEM132B, CDC42BPA, ZFP91, TNFSF15, GIGYF2, LSM8, SH3KBP1, CPEB4, PANK1, ADAT2, GATAD2B, PGM3, STYX, ZBTB34, SNPH, ZFX, ATP2B2, TMEM268, DCLK1, KLHDC7A,
PLEKHM3, KPNA1, APH1B, PAX2, KCMF1, KIF5C, MBNL3, ADAM19, CUL3, KIF1B, NPAS3, ASPNAT, NPTXR, FAM120C, GOSR1, JADE1, ABR, MIER3, ARHGAP26, UNKL, IGF2BP1, SERINC5, TET3, NT5DC3, APOOL,
UTP25, IGSF3, CDKN2B, C1orf21, SLC25A36, GSE1, FNDC3B, MTSS2, SOX11, SHISA9, CREBZF, RBM3, SLC31A1, AMER1, TECPR2, NUFIP2, TMTC3, PHLPP2, STRN, ZKSCAN2, NOL4L, IL6R, ST8SIA3, RLIM, LRATD1,
SP1, IGLON5, PPM1E, EVI5, EIF5, NAV1, RIMS3, MED12L, FRMPD4, INO80D, TNRC6B, GPAM, HPCAL4, DCX, ATP2B4, FAM167A, DUSP19, HYCC1, EEF2K, MAP3K2, TARDBP, DCP2, ONECUT2, SH3PXD2A, FMN1,
NSD1

Gene list: hsa-miR-330-3p
Link: http://www.targetscan.org/cgi-bin/targetscan/vert_70/targetscan.cgi?mirg=hsa-miR-330-3p
